Set: positive regulation of neuron differentiation
Species: Homo sapiens
Database: Harmonizome dataset GO Biological Process Annotations 2015
Description: Any process that activates or increases the frequency, rate or extent of neuron differentiation. (Gene Ontology, GO_0045666)
Link: http://amigo.geneontology.org/amigo/term/GO:0045666
Set type: biological process

Genes (231):
SHOX2, SHANK3, GPRASP3, FIG4, NKX6-1, NEURL1, NRP1, TNFRSF12A, NEFL, SETX, RELN, BDNF, ATF1, ILK, FGFR1, MAP1B, NEUROG1, SCARF1, GLI2, IST1, NCOA1, BMP2, CUL7, SEMA5A, SEMA7A,
DAB1, SKIL, CPEB3, MAPK8IP3, BCL6, PROX1, CDON, CUX1, FEZF1, AMIGO1, ITGA3, LIN28A, LPAR1, CXCL12, FES, WNT5A, NEUROD2, GDF7, EPHA4, BMP4, GPRC5B, NUMBL, CAMK2B, PACSIN1, NDRG4,
CUX2, IRX3, RAPGEF2, NLGN1, CNR1, TLE6, HMG20B, RET, SMAD1, NDNF, BEND6, METRN, BRINP2, DPYSL3, EPO, IL2, DSCAM, GOLGA4, BMPR2, MOB2, CAPRIN1, PHOX2B, FOXA2, ARHGDIA, IL6,
MMD2, ADRA2B, GDPD5, TIMP2, DCC, ARHGAP35, BCL2, FBXW8, FKBP1B, IFNG, CAMK1D, ADRA2C, WNT3, NEUROG2, RND2, ADCYAP1, ACTR3, PLXNB1, NEGR1, MEF2C, PLXNB2, SRF, ARSB, LRP8, STMN2,
PTPRD, VLDLR, LPAR3, TCF4, SERPINF1, SPAG9, TGIF1, GDF5, WNT3A, RAB11A, TRIM32, PTK6, CBFA2T2, ANAPC2, CRX, SNX3, PALM, LYN, FN1, NKX2-2, KCTD11, CAMK1, PSEN1, CDC50A, ROBO1,
MAGI2, SOX11, STK11, NKX2-5, TRIM67, VEGFA, SLIT2, NEUROG3, DIXDC1, ETV5, ISLR2, CDKL5, CYB5D2, SEZ6, FEZF2, TENM3, NAP1L2, HGF, VWC2L, NTRK3, NTRK1, NTRK2, ASCL1, PAFAH1B1, MARK2,
STK25, BMP5, CRP, CNTN1, SALL1, ATP8A2, HEYL, FOXA1, ATOH1, APOE, OBSL1, MACF1, PTK2B, NTN1, FEZ1, LIMK1, ABL2, ECT2, ENC1, DVL1, GSK3B, DAB2IP, RNF112, SOX2, RARB,
MEGF8, RGS6, RARA, ITPKA, ZEB1, BMP6, AVIL, DNMT3B, TWF2, KIDINS220, COBL, NGFR, SPHK1, TRPV2, CDH4, UBE2V2, PRKCI, ACSL6, MMD, TCF12, HOXD3, NPTN, GDF6, RAP1A, LTK,
ANKRD1, CDKL3, SHANK1, SS18L1, ROBO2, NGF, RAPGEF1, PLK5, NDEL1, NEUROD1, NRCAM, PTK7, VWC2, CAPRIN2, TIAM1, SCN1B, BMP7, FYN, KATNB1, DUOXA1, PAK3, PRKD1, MAPT, RHOA, IL1RAPL1,
SEMA4D, BRINP1, BRINP3, ITGB1, TCF3, EPHA3
